# EVX2 (even-skipped homeobox 2)

Organism: Homo sapiens
Source: ChEA3 tissue library, upper GI
Content: genes co-expressed with the factor in samples of this tissue

Co-expressed genes (300):
ABCF2P1, CH17-39B16.2, AC009506.2, HMGN1P36, FUNDC2P2, GS1-124K5.10, DOCK11P1, CENPCP1, HLA-G, AC003682.17, CLCP2, HOXB1, XXBAC-BPG111L9.8, RP11-1166P10.8, MTND5P2, PTGES3P1, DUX4L26, DENND10P1, UBE2D3P2, RPSAP55, RP1-317E23.6, GUCY2D, CTBP2P8, RP11-311D14.1, RP11-177C12.1,
CDH16, C22orf23, SLC13A2, MYBPC3, MSNP1, UCK2, GLTPD2, U91328.2, KCNC3, TRPM2, CTC-281F24.5, SLFNL1, SHC3, LCE3E, GDF7, RP4-576H24.2, HS6ST1P1, CYP2D6, P2RY2, HRNR, CLIC3, SERINC4, AC003002.4, TTLL11, RP11-872D17.8,
SMURF2, AF131216.1, IGLV7-43, RPS27P15, KHDC1, SH2D5, AL590235.1, EEF1A1P33, RP11-39C10.1, ADGRE4P, NMRK1, LTB4R, RPL7P21, SACK1F, PPARGC1B, CRB2, IGHV1-2, ENO1P4, PZP, IGHV1-3, ADCY3, CEMIP, H2BC17, ACCS, RPL12P4,
STX16-NPEPL1, EEF1A1P6, IGKV3D-15, GATB, RP11-490H24.5, C20orf204, FBXW4P1, PDXK, GOLGA6L17P, PRMT3, CYP4F11, RP11-603J24.9, NCR3LG1, RP11-561C5.4, H2AC17, AC007318.5, ATP6V0A4, SLC22A23, SPATA31H1, CCDC134, H3-7, RP11-111F16.2, MAP3K9, PPP1R14BP3, SIGLEC1,
TENM4, RP11-529J17.3, USP18, SH3TC2, ARAP1, IGHG4, ACAP3, SETP5, IRF3, FOXK1, NKX2-8, HK3, CTD-3092A11.3, TPSD1, TEPSIN, PPIAP22, CD2, WSB2, SAP30L, KLHDC7A, CYB561D1, KLK5, RP5-828K20.1, BRME1, EXTL3,
SDR42E1, FAM53B, RNF31, CLDN17, KCNA2, NHLH2, CAMSAP1, CUL9, ZMYM2, RASAL1, MRPS12, AMBRA1, RASGRP4, IL2RB, AC010522.1, RP4-613B23.5, SHLD2P3, SLC25A15, C6orf132, NDST1, NPM1P14, ODCP, C19orf48P, CYP4F22, ATF4P4,
HS3ST3A1, MEGF8, TFCP2L1, RP11-345J4.3, IPO7P1, USP31, DOC2B, KB-67B5.12, CELSR1, PRRG2, HES2, MNT, ALDH4A1, CDIP1, ZNF812P, SLC16A13, AGO1, GRIN3A, ACKR5, KLHL2P1, AMER1, UST, HDAC11, GFOD1, OTUB2,
ZPR1, RPL3, KCNAB1, RPL21, AKAP5, ALX3, FAT2, POM121B, NPB, EDEM1, SNTG1, TAS1R3, NBPF11, RP11-51C14.1, OLIG3, RP11-1079K10.1, H3C8, RP11-107F6.4, TPSB2, ISM2, RP11-49P4.7, SPPL2B, MTND5P28, GNPTAB, ZNF710,
OTOP2, CACYBPP2, NDUFB4P3, TUB, SLC7A1, ING5, SLCO2A1, HES5, RP3-401D24.1, JPT2, BLTP2, IGF1R, RP11-941H19.2, WASHC2FP, NUS1P1, XDH, THRAP3P1, SBF1, AC087163.2, RARG, KLF13, STEAP3, MIEF1, TAF1D, GAPDHP70,
CROCCP4, SOCS7, PRKCH, SCUBE2, WBP1, TUBBP8, DYNLL2, SLC39A12, PSD4, RACK1, CACNA1I, NIF3L1, HIPK2, SPRING1, GRK6, ARK2C, ARHGEF35, CAD, ZFYVE9P1, VAPB, SPRY3, ACACA, HINT3, HTT, EWSR1,
URB2, CCR2, DNAJB12, ZNF513, NIPAL3, AC069368.3, IGHV3-74, SPECC1L-ADORA2A, FBXW2, FASTKD4, ESR1, ARTN, ADGRE1, ACTL10, DNAJC5, CELSR2, MTHFR, VDR, GBP3, ADGRF3, H2AC12, SNX30, DKC1, PEX6, KCNC4,
MTCO1P2, TSSK3, SEPTIN7P8, IGLV2-8, POMK, MDN1, LSS, C6orf62, RP11-146N23.1, PPP1R16B, MAP3K14, KLC1, SLC7A6OS, STIM1, C15orf62, SLC18A1, HES7, HELZ2, EHD3, CYREN, LGI1, RXRA, RAB11FIP4, A4GALT, H2BC12L
